Organism: Canis lupus familiaris
Source: Gene Ontology annotations
Aspect: biological process
Evidence codes: ISS sequence or structural similarity

Genes annotated directly (1):
- FOXI3 (forkhead box I3): involved in, ISS

GO term: otic placode development
The process whose specific outcome is the progression of an otic placode over time, from its formation to the mature structure.
Identifier: GO:1905040
Synonyms: placoda otica development
Parent terms: is a ectodermal placode development
